Organism: Caenorhabditis elegans
Source: WormEnrichr library GO Biological Process AutoRIF Predicted zscore
Set type: genes predicted for the term from their co-expression with genes already linked to it

Genes (200):
aex-3, afd-1, ags-3, alg-1, apb-1, apl-1, arrd-25, asd-2, atf-6, atg-2, attf-4, bam-2, baz-2, bed-2, bet-1, bet-2, C02B10.3, C05A9.2, C06B8.7, C16H3.3, C17H11.6, C34F6.9, C52B9.8, casc-3, cbp-1,
cdh-4, cec-1, ced-11, ceh-20, ceh-27, ceh-6, chd-3, chd-7, che-3, cls-3, cnt-2, coh-1, crb-1, cst-1, cwn-2, daf-1, daf-19, daf-3, ddr-1, ddr-2, dep-1, dgn-1, din-1, dip-2, dlg-1,
dpy-21, dpy-22, dpy-27, dsh-1, dys-1, ebax-1, egl-27, egl-30, elks-1, epc-1, epg-7, exc-4, F09C8.2, F10G8.8, F13C5.2, F20C5.6, F26F12.3, F33G12.6, F39C12.1, F46H5.4, F52G3.1, F53B3.5, F57A8.1, F57G12.1, F59C12.3,
flcn-1, fln-2, frm-5.1, gei-4, gei-8, gldi-4, grdn-1, grk-1, ham-2, hmp-1, hmr-1, hpk-1, hst-3.2, igcm-3, ina-1, irx-1, jac-1, jmjd-3.1, K09F5.6, kal-1, klp-20, ksr-1, lam-3, ldb-1, let-19,
let-418, let-526, lgl-1, lin-10, lin-17, lin-59, lin-66, lrch-1, lrk-1, lron-11, lrp-2, M02E1.1, M03D4.4, mab-20, madd-2, magi-1, magu-2, mec-8, mig-10, mig-15, mig-38, miz-1, mnp-1, mtm-5, myrf-2,
ncam-1, ncx-3, nhl-3, nhr-25, nlr-1, nra-3, nsy-1, obr-3, pac-1, pbrm-1, pha-4, pkn-1, plx-2, pop-1, pptr-1, pqn-41, pqn-80, pros-1, ptp-1, ptp-3, ptrn-1, puf-9, pxd-1, R03H10.2, R04E5.8,
R148.5, rho-1, rig-1, rpm-1, sax-3, scd-1, sdc-3, sdn-1, set-16, set-19, sma-9, somi-1, sor-1, sox-2, spat-3, spc-1, sup-37, syd-2, syg-2, T09B4.5, T28F4.1, tag-278, tcl-2, ten-1, tlp-1,
toca-1, tol-1, unc-33, unc-44, unc-5, unc-6, unc-62, unc-70, unc-73, unc-84, vab-3, W03G11.4, W06H8.6, wdfy-3, wnk-1, Y32H12A.8, Y39G10AR.11, Y49A10A.2, Y64G10A.7, Y67D8C.9, Y71A12B.18, zag-1, zfp-1, ZK287.1, zoo-1

Gene list: ERBB signaling pathway (GO:0038127)
